# exocyst

Organism: Arabidopsis thaliana
Source: Gene Ontology annotations
Aspect: cellular component
Evidence codes: IBA biological aspect of ancestor; IDA direct assay; IEA electronic annotation; IPI physical interaction

A vesicle tethering complex peripherally associated with the plasma membrane that determines where vesicles dock and fuse. At least eight complex components are conserved between yeast and mammals.

Genes annotated directly (12):
- AT1G18740 (ROH1, putative (DUF793)): part of, IDA (happens during regulation of auxin polar transport) PMID:35249253
- EXO70A1 (exocyst subunit exo70 family protein A1): part of, IDA PMID:18492870; IEA; IBA
- EXO70B1 (exocyst subunit exo70 family protein B1): part of, IPI with SEC3A, SEC5A, SEC15B, EXO84B PMID:25617755; IEA; IBA
- EXO70E2 (exocyst subunit exo70 family protein E2): part of, IDA PMID:21193573; IEA; IBA
- EXO70G1 (exocyst subunit exo70 family protein G1): part of, IEA
- SEC10 (exocyst complex component sec10): part of, IDA PMID:18492870; IBA
- SEC10b: part of, IDA PMID:18492870; IBA
- SEC15A (exocyst complex component sec15A): part of, IDA PMID:18492870; IBA; IEA
- SEC15B (exocyst complex component sec15B): part of, IDA PMID:18492870; IBA; IEA
- SEC3A (exocyst complex component sec3A): part of, IDA PMID:18492870; IEA; IBA
- SEC6 (SEC6): part of, IDA PMID:18492870; IEA; IBA
- SEC8 (subunit of exocyst complex 8): part of, IDA PMID:18492870; IEA; IBA

Genes annotated directly: part of, IEA; IBA (25):
- AT1G10180 (LOW protein: exocyst complex component-like protein)
- AT1G10385 (Vps51/Vps67 family (components of vesicular transport) protein)
- EXO70A2 (exocyst subunit exo70 family protein A2)
- EXO70A3 (exocyst subunit exo70 family protein A3)
- EXO70B2 (exocyst subunit exo70 family protein B2)
- EXO70C1 (exocyst subunit exo70 family protein C1)
- EXO70C2 (exocyst subunit exo70 family protein C2)
- EXO70D1 (exocyst subunit exo70 family protein D1)
- EXO70D2 (exocyst subunit exo70 family protein D2)
- EXO70D3 (exocyst subunit exo70 family protein D3)
- EXO70E1 (exocyst subunit exo70 family protein E1)
- EXO70F1 (exocyst subunit exo70 family protein F1)
- EXO70G2 (exocyst subunit exo70 family protein G2)
- EXO70H1 (exocyst subunit exo70 family protein H1)
- EXO70H2 (exocyst subunit exo70 family protein H2)
- EXO70H3 (exocyst subunit exo70 family protein H3)
- EXO70H4 (exocyst subunit exo70 family protein H4)
- EXO70H5 (exocyst subunit exo70 family protein H5)
- EXO70H6 (exocyst subunit exo70 family protein H6)
- EXO70H7 (exocyst subunit exo70 family protein H7)
- EXO70H8 (exocyst subunit exo70 family protein H8)
- EXO84B (exocyst complex component 84B)
- SEC3B (exocyst complex component sec3B)
- SEC5A (exocyst complex component sec5)
- SEC5B (Exocyst complex component SEC5)

Identifier: GO:0000145
Synonyms: exocyst complex; Sec6/8 complex
Parent terms: is a vesicle tethering complex; part of cell cortex
